Nr1h4 (nuclear receptor subfamily 1, group H, member 4) (part 1 of 4)
Mus musculus, UniBind robust binding sites

Method: ChIP-seq peaks with a well-placed motif match, within 1000 bases of a transcription start site; from most of the collection's experiments

Genes with a site, most supported first (9625):
Gm37329, Lypla1, Gm37988, Rgs20, Rb1cc1, ENSMUSG00000090031, Pcmtd1, ENSMUSG00000079671, Mybl1, Vcpip1, Gm39590, Snhg6, Ncoa2, Lactb2, Terf1, Rdh10, Rpl7, Gm28095, Ube2w, Gm38342, ENSMUSG00000102766, Ogfrl1, Smap1, Fam135a, Gm37580,
ENSMUSG00000101514, Ptp4a1, Fam168b, Cnnm3, Cox5b, Unc50, Coa5, Eif5b, Txndc9, Rev1, Rnf149, Nabp1, Myo1b, Gls, Nab1, Stk17b, Coq10b, ENSMUSG00000103030, Mars2, Maip1, Tyw5, Spats2l, Aox1, Bzw1, Cyp20a1,
Abi2, Raph1, Fzd5, Idh1, Pikfyve, Acadl, Igfbp2, Cnot9, Usp37, Ttll4, Cnppd1, Retreg2, Zfand2b, Abcb6, Acsl3, Utp14b, Cul3, Gigyf2, Hjurp, Ube2f, Ilkap, Hes6, Asb1, Hdac4, Ndufa10,
Dusp28, Sned1, Hdlbp, Septin2, Sept2, D2hgdh, Fam174a, Rnf152, Gm17634, Zcchc2, Gm7160, Phlpp1, Gm20753, Tfcp2l1, Gm27184, Tmem185b, Tmem37, Steap3, Slc35f5, Acmsd, Mapkapk2, Rassf5, Elk4, Gm28040, Golt1a,
Kiss1, Tmem183a, Ppp1r12b, Rnpep, Nek7, Tpr, Odr4, Ivns1abp, ENSMUSG00000100954, Swt1, Trmt1l, Edem3, 2810414N06Rik, Tsen15, Rgs16, Glul, Teddm2, Mir8114, A830008E24Rik, Tor1aip2, Fam20b, Cop1, Prdx6, Fmo2, Slc19a2,
Atp1b1, Mpc2, Dcaf6, Creg1, Tmco1, Nos1ap, Dedd, Pex19, Dcaf8, Dusp23, Crp, Gm26077, Fh1, H3f3a, H3f3aos, Sde2, Trp53bp2, ENSMUSG00000073482, Mtarc1, Eprs1, ENSMUSG00000097261, Gm2061, Rps6kc1, Angel2, Lpgat1,
Slc30a1, 1700034H15Rik, Rcor3, Hhat, Gm37650, ENSMUSG00000099208, Rmnd1, Dcph1, Ginm1, B430219N15Rik, Sash1, Fbxo30, ENSMUSG00000097007, Aig1, Perp, Map7, E030030I06Rik, Enpp1, Ptprk, Rnf146, Gm30698, Ncoa7, ENSMUSG00000046463, Marcks, Slc60a2b,
ENSMUSG00000097890, Gtf3c6, Amd1, Zbtb24, Cep57l1, Sesn1, Afg1l, Snx3, Crybg1, ENSMUSG00000075162, Atg5, Prep, Ascc3, Man1a, Gm16998, LOC100504180, Duxf3, Lims1, P4ha1, Ddit4, Unc5b, Pald1, Eif4ebp2, Lrrc20, Ppa1,
Sar1a, ENSMUSG00000112581, Rufy2, Pbld1, Mypn, Herc4, ENSMUSG00000045391, Jmjd1c, Ado, Cabcoco1, Rhobtb1, A930033H14Rik, Ube2d1, Ipmk, Snrpd3, Gucd1, Gstt2, ENSMUSG00000082234, Zfp280b, Col18a1, Adarb1, Pttg1ip, Sumo3, Agpat3, Gm47992,
Or1i2, Tektl1, Plpp2, Mier2, Rnf126, Gpx4, Stk11, Mknk2, Cactin, Nfic, AU041133, Nfyb, Washc4, Nuak1, Gm47962, Cry1, Hsp90b1, Ttc41, ENSMUSG00000092686, ENSMUSG00000054027, Scyl2, 1500026H17Rik, Slc25a3, Nedd1, Nr2c1,
Ndufa12, Socs2, 5730420D15Rik, Atp2b1, Ppp1r12a, Phlda1, Atxn7l3b, ENSMUSG00000097185, Trhde, ENSMUSG00000084865, Rab21, ENSMUSG00000112301, Thap2, Zfc3h1, Cnot2, Gm31593, Frs2, Rap1b, Irak3, Rxylt1, R3hdm2, Rdh9, Ptges3, Coq10a, Mir6914,
Myl6b, Ikzf4, Gm26876, Suox, ENSMUSG00000087111, ENSMUSG00000081208, Sfi1, Limk2, Gas2l1, Ewsr1, Rhbdd3, Xbp1, Ccdc117, Urgcp, Ube2d-ps, Ykt6, Ogdh, Zmiz2, Igfbp1, Gm11992, Sun3, Egfr, Ppp3r1, Spred2, Peli1,
Vps54, Ugp2, Gm12043, Ehbp1, B3gnt2, ENSMUSG00000092626, Usp34, Pus10, Pex13, ENSMUSG00000032985, Pnpt1, Ccdc88a, Psme4, 4930524B15Rik, Npm1, Mat2b, Ccng1, Ccnjl, Trim7, Rnf130, Zfp354a, Clk4, Msantd5l, Phykpl, Hnrnpab,
Trappc2b, Vdac1, Aff4, Shroom1, Gm74490, Slc22a5, Fnip1, Anxa6, Atox1, G3bp1, Cnot8, 4930438A08Rik, Zfp672, ENSMUSG00000087347, Mrpl55, 2610507I01Rik, Pemt, Rai1, Gid4, Atpaf2, Mir5100, Usp22, Ulk2, ENSMUSG00000083212, Ncor1,
Ubb, ENSMUSG00000087120, Tvp23b, Vamp2, Fxr2, Eif4a1, Polr2a, Kctd11, Eif5a, Asgr2, Mink1, Kif1c, Inca1, Rpain, Nup88, Ube2g1, Ctns, Shpk, Cluh, Mir22hg, Pitpna, Crk, Ssh2, Abhd15, Myo18a,
Phf12, Tlcd1, Mir7653, Poldip2, Vma12, Crlf3, Adap2, Tmem98, AA465934, Rasl10b, Mmp28, Mrm1, Usp32, Chct1, Appbp2, Appbp2os, Vmp1, Ptrh2, Ppm1e, ENSMUSG00000098641, ENSMUSG00000104896, Akap1, Mmd, Luc7l3, Ankrd40,
Lrrc59, ENSMUSG00000085578, Nfe2l1, Arhgap23, Cisd3, Pip4k2b, Mir8102, Cdc6, Jup, Stat3, Naglu, Retreg3, Tubg1, Vat1, Nbr1, ENSMUSG00000065944, Dusp3, Cfap97d1, Slc25a39, ENSMUSG00000081965, Tlk2, ENSMUSG00000099681, Ern1, Tex2, Cep95,
Ddx5, Smurf2, ENSMUSG00000099125, Prkar1a, Cdc42ep4, Ttyh2, Nherf1, Mir3968, Grb2, Septin9, Tnrc6c, Tha1, Cyth1, Lgals3bp, Gaa, Mir1932, Hgs, Arl16, Slc25a10, ENSMUSG00000086929, Arhgdia, ENSMUSG00000102881, Pcyt2, Mafg, Dcxr,
Fasn, Gm11773, Ccdc57, Narf, Foxk2, Rab10, Rhob, Sdc1, ENSMUSG00000096940, Ttc32, Smc6, Gen1, Trib2, ENSMUSG00000097580, Rock2, Odc1, Gm49326, Ywhaq, Gm4419, Klf11, Rrm2, Fam110c, Ccdc71l, Nampt, Atxn7l1,
Snx13, Ahr, Gm48236, Arl4a, Arl4aos, Dnajb9, Mir5627, Strn3, Ap4s1, Dtd2, Arhgap5, Sptssa, Eapp, ENSMUSG00000096349, Cfl2, ENSMUSG00000113209, Baz1a, Mgat2, Rpl36al, 9330151L19Rik, Gm49383, Nemf, Cdkl1, ENSMUSG00000020992, Pygl,
F730035M05Rik, Psma3, Arid4a, 3110056K07Rik, Daam1, Dhrs7, Ppm1a, Trmt5, Slc38a6, Ppp2r5e, Zfp36l1, Gm26796, Susd6, Gm47941, Smoc1, Med6, Riox1, Gm26571, Entpd5, Bbof1, Dlst, Eif2b2, Gpatch2l, Sptlc2, Adck1,
Gm5655, Gtf2a1, Sel1l, Zc3h14, Ttc7b, Rin3, Glrx5, ENSMUSG00000113722, Slc25a47, Dync1h1, Gm35558, Hsp90aa1, Tecpr2, Cinp, Cdc42bpb, Zfyve21, Xrcc3, Ppp1r13b, Mir3073a, Mir3073b, A530016L24Rik, Inf2, Adss1, Zbtb42, Cep170b,
Crip2, Esyt2, Gm48079, Gdi2, Gm47882, B3galnt2, Cdk13, Zscan26, H2ac10, H3c8, ENSMUSG00000105109, H4c4, H4c3, ENSMUSG00000087173, Gm11343, BC005537, Gpld1, E2f3, Uqcrfs1, Dusp22, A530084C06Rik, Ripk1, Serpinb6a, Tubb2a, Pxdc1,
Gm15908, Dsp, ENSMUSG00000103789, Gm47352, Gcnt2, Tmem14c, Elovl2, Hivep1, Gfod1, Ranbp9, Jarid2, 5033430I15Rik, Atxn1, Rnf144b, Ninj1, Iars1, Spin1, Gm32834, Cks2, Gm37872, Sfxn1, Simc1, 4833439L19Rik, Rnf44, Macroh2a1,
Hnrnpa0, Hnrnpk, Rmi1, Isca1, ENSMUSG00000089875, Fbp1, Slc35d2, Habp4, Prxl2c, Ctsl, ENSMUSG00000110393, Zfp759, Zfp457, Zfp874a, Gm38307, Zfp874b, Srd5a1, Nsun2, Ndufs6, Mrpl36, Clptm1l, Tert, Slc12a7, Sdha, Ccdc127,
Ell2, ENSMUSG00000114125, Rhobtb3, Arrdc3, 9330111N05Rik, Gm4211, Lysmd3, Ssbp2, Acot12, 4833422C13Rik, Serinc5, Homer1, Arsb, Gm47210, Ap3b1, Gm9776, Hmgcr, Fam169a, ENSMUSG00000114425, Fcho2, Slc30a5, Zswim6, Pde4d, Mier3, Map3k1,
Il6st, Mocs2, Mrps30, ENSMUSG00000097411, Hmgcs1, Rpp14, Pdhb, Atxn7, Il3ra, Ngly1, Oxsm, Gm48163, Nr1d2, Rpl15, Nkiras1, Ppp3cb, 1810062O18Rik, Chchd1, ENSMUSG00000097577, Vcl, Kat6b, Vdac2, Appl1, Sfmbt1, Itih3,
Glt8d1, Spcs1, Nisch, Capn7, Ankrd28, Ncoa4, Timm23, Parg, Glud1, Shld2, Wapl, ENSMUSG00000115007, Gm49032, Ccser2, Mbl1, Ero1a, Ddhd1, Mir5131, Gmfb, Cgrrf1, ENSMUSG00000061510, Samd4, ENSMUSG00000115100, Fbxo34, Ktn1,
Tmem260, Pip4p1, Rnase4, Ang, Ndrg2, Supt16, ENSMUSG00000097533, Oxa1l, Acin1, 1700123O20Rik, Ppp1r3e, Rabggta, Gm16573, Mphosph8, Btf3-ps18, Pspc1, Zmym5, 2410022M11Rik, Zmym2, Gjb2, Cab39l, Setdb2, Sacs, Kpna3, Trim13,
Dleu2, ENSMUSG00000097997, ENSMUSG00000098626, Gm37820, Ctsb, Zfp395, Gm48449, Dock5, ENSMUSG00000114446, 9930012K11Rik, Sorbs3, Polr3d, Mir320, Nudt18, Xpo7, Sucla2, Lrch1, Tpt1, Gm4285, Tsc22d1, Dnajc15, Vwa8, Wbp4, Elf1, Gm41231,
Mir5130, Kctd12, Fbxl3, Mycbp2, Dnajc3, Farp1, Dock9, Clybl, Pcca, Ghr, Lifr, Nup155, Amacr, Golph3, 1810049J17Rik, Myo10, Ankrd33b, Gm49300, Cox6c, Pabpc1, Gm34529, Zfp706, Gm26766, Gm24833, Klf10,
Slc25a32, Dcaf13, Oxr1, ENSMUSG00000097232, Ext1, Deptor, Tbc1d31, Atad2, Ntaq1, ENSMUSG00000097493, Myc, Cyrib, Phf20l1, Chrac1, Ly6g2, Tigd5, Plec, Zftraf1, C030006K11Rik, Zfp251, Rbfox2, Myh9, Cimip4, Gm49481, Card10,
H1f0, Gm49544, Ankrd54, Pick1, Gm49486, Pla2g6, Csnk1e, Sun2, Gm16576, Mgat3, Mief1, Tob2, Gm49476, Gm20324, Pacsin2, Pnpla3, Mir6392, Siral2, Ppara, Tbc1d22a, Brd1, Pim3, ENSMUSG00000093394, Tymp, Cpne8,
Kif21a, Gxylt1, Prickle1, Twf1, Slc38a2, Gm38144, Pfkm, Senp1, ENSMUSG00000097150, Asb8, Rnd1, Fkbp11, Lmbr1l, Gpd1, Lima1, Gm49494, Larp4, ENSMUSG00000100084, Atf1, Slc11a2, Gm5475, Letmd1, ENSMUSG00000097827, Fignl2, Tamalin,
A330009N23Rik, Tns2, Atp5mc2, Zfp385a, Itga5, Pam16, Vasn, Hmox2, Ubald1, Mgrn1, Glyr1, Ubn1, Alg1, Pmm2, Tmem186, Carhsp1, Txndc11, ENSMUSG00000076258, Zc3h7a, Gspt1, Rrn3, Nde1, Marf1, Sdf2l1, Snap29,
Pi4ka, Prodh, Comt, Txnrd2, Klhl24, Chrd, 2510009E07Rik, Ehhadh, Map3k13, 1300002E11Rik, Tmem41a, Gm31583, A230028O05Rik, Ccdc50, Opa1, 4632428C04Rik, ENSMUSG00000116570, ENSMUSG00000087605, Xxylt1, Acap2, Senp5, Pcyt1a, Tfrc, Hacd2, ENSMUSG00000116840,
Fam162a, Mix23, Lrrc58, Gsk3b, Adprh, ENSMUSG00000097576, 4932412D23Rik, Atg3, Slc35a5, Abhd10, Nectin3, Nfkbiz, Zbtb11, ENSMUSG00000102101, Pcnp, Tfg, Nit2, ENSMUSG00000097876, Arl13b, Gbe1, Nrip1, ENSMUSG00000102344, Gm49228, Bach1, Scaf4,
Paxbp1, 4931406G06Rik, Ifnar1, Tmem50b, Morc3, ENSMUSG00000116927, Psmg1, Brwd1, ENSMUSG00000117289, Hmgn1, Bace2, Mx2, Zbtb21, Zdhhc14, Snx9, Serac1, Gtf2h5, Tulp4, Tagap1, Cep43, Mpc1, Map3k4, 4732491K20Rik, Wtap, Sod2,
Dact2, Gm34510, 4930474M22Rik, Wdr27, 1600012H06Rik, Dll1, Pdcd2, Chd1, Zfp51, Gm49691, Pkmyt1, Elob, Tbc1d24, E4f1, Pgp, Caskin1, Pkd1, Tbl3, Hs3st6, Hagh, Fahd1, Igfals, Nme3, Tsr3, Gnptg,
Rab40c, Gm16278, Neurl1b, Dusp1, Bnip1, Phf1, Gm49773, ENSMUSG00000086485, Taf11, Anks1, ENSMUSG00000002250, Fkbp5, Mapk14, BC004004, Slc37a1, ENSMUSG00000118295, Pknox1, ENSMUSG00000093323, Gm50455, Cbs, Sik1, Hsf2bp, Rrp1b, Akap8l, H2-K2,
Hsd17b8, Brd2, Rnf5, H2-D1, H2-Q1, H2-Q4, ENSMUSG00000079505, H2-Q6, H2-Q7, H2-Q10, Gnl1, Prr3, H2-T13, H2-T5, Gm20478, Cenpq, Mmut, Cd2ap, Enpp4, Aars2, Hsp90ab1, Gm17080, Vegfa, Polr1c, Yipf3,
Zfp318, Ttbk1, Nfya, Oard1, Tbc1d5, Hdgfl2, Plin5, Safb2, Safb, C3, Man2a1, Ppp4r1, Arhgap28, Zbtb14, ENSMUSG00000117069, Ypel5, Spast, Birc6, Rmdn2, Atl2, Galm, Sos1, Eml4, Zfp36l2, Ppm1b,
1110020A21Rik, Epas1, Mcfd2, Ttc7, 4833418N02Rik, ENSMUSG00000117414, Mtpap, Epc1, Rab18, Gm7523, Esco1, Ttc39c, Gm50063, Impact, Ss18, Cdh2, Dsc2, Dsg2, Ttr, Gm16090, Zfp397, Galnt1, Rprd1a, Fhod3, ENSMUSG00000054745,
Slc25a46, ENSMUSG00000092124, Bin1, ENSMUSG00000097413, Etf1, Hspa9, Ctnna1, Hbegf, Ndufa2, Ik, Hars1, Hars2, Diaph1, Gnpda1, Ndfip1, Prelid2, Rbm27, Gm4013, Tcerg1, Kcnn2, ENSMUSG00000118074, ENSMUSG00000046487, Srfbp1, Lmnb1, Ndst1,
Ablim3, Txnl1, Fech, Atp8b1, Nedd4l, Tubb6, Afg3l2, Seh1l, Gm26910, Poli, Acaa2, ENSMUSG00000088689, Gm23119, Smad7, Gm20544, Atp5f1a, Haus1, Ctdp1, Zfp236, Gm10524, Cyb5a, Cpt1a, Lrp5, 1810055G02Rik, Gm36608,
Chka, ENSMUSG00000082848, Ssh3, Pcx, Top6bl, Rbm14, Gm21992, Cfl1, ENSMUSG00000117966, ENSMUSG00000043488, Neat1, ENSMUSG00000098986, Arl2, Atg2a, Sf1, ENSMUSG00000079467, Rasgrp2, Gpr137, Bad, Rtn3, Nxf1, Tmem179b, Ganab, B3gat3, Eef1g,
Fth1, Rab3il1, Fads2, Fads1, Myrf, Vwce, Prpf19, Osbp, Dtx4, Zfp91, Lpxn, Gm44505, Pcsk5, Zfand5, 2410080I02Rik, Klf9, Smc5, Ptar1, Rfx3, Plpp6, Spata6l, Prkg1, Sgms1, Sgms1os1, Pank1,
Hectd2, Ppp1r3c, Marchf5, Cpeb3, Hhex, Gm38345, Exoc6, Rbp4, Tbc1d12, Sorbs1, Mms19, Ubtd1, Marveld1, Zfyve27, Slc25a28, BC037704, Cpn1, Erlin1, Slf2, Sema4g, Armh3, 4930505N22Rik, Wbp1l, As3mt, Slk,
Sfr1, Pdcd4, Shoc2, Bbip1, Zdhhc6, Vti1a, Dclre1a, Nhlrc2, Ablim1, Fhip2a, B230217O12Rik, Gm50285, Atrnl1, Emx2, Emx2os, Grk5, Cdnf, Msantd7, Hspa14, Sec61a2, ENSMUSG00000085818, Dhtkd1, Pfkfb3, Gm37975, ENSMUSG00000086340,
Otud1, Gm24670, Dph7, Nsmf, ENSMUSG00000092845, Traf2, Rabl6, Fcna, Qsox2, Notch1, Agpat2, Surf2, Surf1, Vav2, Brd3, Ddx31, Gtf3c4, Slc27a4, Odf2, Zdhhc12, Crat, Ptpa, Ntmt1, Gpr107, D330023K18Rik,
Lamc3, Pomt1, Slc25a25, Naif1, Gm13412, Eeig1, St6galnac6, Slc2a8, Gapvd1, Hspa5, Rabepk, Qtman, Acvr2a, Mmadhc, Gm13483, Nr4a2, ENSMUSG00000084938, 4930555B11Rik, Gpd2, ENSMUSG00000054181, Gm13559, Wdsub1, Rbms1, Tank, Ifih1,
Gca, Grb14, Cers6, Abcb11, Phospho2, Cfap210, Gorasp2, Gm26558, Pdk1, Sp3os, Hnrnpa3, Gm24574, Nfe2l2, E030042O20Rik, Nckap1, Zc3h15, Ptpmt1, ENSMUSG00000091037, Psmc3, Gm13778, Slc39a13, Pex16, Cry2, Cd82, Caprin1,
Fbxo3, 4931422A03Rik, Hipk3, Them7, Fmn1, Zfp770, Dph6, Gm13972, Inafm2, Gchfr, Chp1, Exd1, Zfp106, Pdia3, Catsper2, Serf2, Ctdspl2, Mageb3, Eif3j1, ENSMUSG00000104603, Spg11, B2m, Sqor, Sema6d, Secisbp2l,
Trpm7, Mertk, Zc3h8, Zc3h6, Gm10762, Ttl, ENSMUSG00000087151, ENSMUSG00000103532, Atrn, ENSMUSG00000085566, Mavs, Rnf24, Gm22245, Snap25, Tasp1, Naa20, Ralgapa2, Gzf1, Abhd12, Nsfl1c, Sox12, Snta1, Raly, Map1lc3a, Pigu,
Mir695, Trp53inp2, Rbm39, Dlgap4, 4930405A21Rik, Rab5if, 5430405H02Rik, Ndrg3, Mafb, Srsf6, Hnf4aos, Ttpal, Serinc3, 0610039K10Rik, Ywhab, Sdc4, Dbndd2, Snx21, Pcif1, Arfgef2, Znfx1, Zfas1, Gm25878, ENSMUSG00000098430, B4galt5,
Snai1, Cebpb, Gm14321, Pmepa1, Pmepa1os, Atp5f1e, Taf4, 4921531C22Rik, Osbpl2, Adrm1, Cables2, Gid8, Dido1, Zbtb46, Tpd52l2, Pex2, Pkia, Tpd52, Pag1, Ythdf3, Pde7a, Gm43672, Tbl1xr1, Pld1, Skil,
Mfn1, Atp11b, Zfp267, Pgrmc2, Noct, Foxo1, Gm20402, ENSMUSG00000085174, Serp1, Eif2a, Siah2, 4930593A02Rik, Igsf10, Mbnl1, Tiparp, 4931440P22Rik, Ccnl1, Gm37305, Ppm1l, ENSMUSG00000102595, Fgg, Tmem131l, Lmna, Khdc4, Gm43714,
Flad1, Ints3, Chtop, Cgn, Sema6c, Mcl1, Ciart, Ca14, Otud7b, Fmo5, Notch2, Gdap2, Wdr3, Man1a2, Atp1a1, Magi3, Rap1a, Wdr77, Atp5pb, Gm42890, Rbm15, Strip1, ENSMUSG00000078604, Ahcyl1, Gstm4,
Taf13, Snx7, Rwdd3, Cnn3, Gm42928, F3, Gm43823, Abcd3, Arhgap29, Gclm, Usp53, Snora24, ENSMUSG00000104960, Gm25501, Etnppl, Ppa2, Gm43254, Cisd2, Ppp3ca, Adh5, Rap1gds1, Pdlim5, Gtf2b, Selenof, Hs2st1,
Ddah1, Ssx2ip, Ctbs, Spata1, Gng5, Prkacb, Dnajb4, Fubp1, Rabggtb, ENSMUSG00000065463, Gm43400, Acadm, Zranb2, ENSMUSG00000105834, 1810013D15Rik, Srsf11, Lrrc40, Gm43362, Rps20, Gm24016, Plag1, Chchd7, Bpnt2, Sdcbp, Ca8,
Chd7, Asph, ENSMUSG00000092724, ENSMUSG00000085558, Trp53inp1, ENSMUSG00000086103, Tmem64, Rmdn1, Ttpa, Faxc, Ndufaf4, Manea, Epha7, Bach2, Pnrc1, Rars2, Orc3, Slc35a1, Zfp292, C9orf72, ENSMUSG00000084828, Tzmp1, Topors, Ndufb6, Bag1,
Chmp5, Ube2r2, Galt, Atosb, Rusc2, Npr2, Gm12678, Tomm5, Slc25a51, Trim14, Gm16731, Tgfbr1, Stx17, Erp44, Invs, Slc44a1, Dnajc25, ENSMUSG00000092345, Gng10, Ugcg, Ptbp3, ENSMUSG00000046145, Hsdl2, Slc31a1, Fkbp15,
Ttc39b, Rraga, Plin2, Acer2, Focad, Tusc1, Hook1, 9530080O11Rik, Jak1, Slc35d1, Plpp3, Dhcr24, Tmem59, Tceanc2, Gpx7, Nrdc, 9630013D21Rik, Cdkn2c, Faf1, Mob3c, Mast2, Tesk2, Rps8, Gm26330, Snord55,
ENSMUSG00000096280, P3h1, AU022252, Foxj3, Nfyc, Rlf, Akirin1, Mycbp, Rragc, Gm12905, Map7d1, Psmb2, Trim62, Rnf19b, 1700086P04Rik, Zbtb8a, Xkr8, Stx12, Gm13033, Wasf2, Wdtc1, Nr0b2, Mtfr1l, Rsrp1, Clic4,
Lypla2, Hnrnpr, Kdm1a, ENSMUSG00000101493, Ece1, Hp1bp3, Ubr4, Iffo2, Zbtb17, ENSMUSG00000048406, Ddi2, Gm22039, Prdm2, Miip, Fv1, Srm, Dffa, Kif1b, Slc25a33, Gpr157, Park7, Per3, Camta1, Dnajc11, Nol9,
A430005L14Rik, Tprg1l, Prxl2b, Prkcz, Nadk, Pex1, Rbm48, Krit1, Ankib1, Steap4, ENSMUSG00000105068, Sri, Abcb1a, Tmem243, Dmtf1, Phtf2, Tmem60, Gsap, Gm42509, Tomm7, Nup42, ENSMUSG00000086769, Tmub1, ENSMUSG00000105858, Rheb,
Prkag2os1, 1700096K18Rik, Gm26608, Insig1, Ube3c, Selenoi, Tmem214, Ost4, Eif2b4, Snx17, Zfp513, Rbks, Babam2, Fosl2, Yes1, ENSMUSG00000107277, Maea, Fam53a, ENSMUSG00000097271, Fgfr3, ENSMUSG00000106896, Rnf4, Rgs12, Hgfac, D5Ertd579e,
Cpeb2, Tapt1, Gm42984, Qdpr, Adgra3, Gm42460, Dhx15, 9230114K14Rik, Klf3, ENSMUSG00000097640, ENSMUSG00000106205, Fam114a1, Mir574, Ugdh, Ube2k, Pds5a, Apbb2, Shisa3, ENSMUSG00000106947, Atp8a1, Gm5108, Nfxl1, Slain2, ENSMUSG00000052154, Snora26,
Dancr, Gm43416, Rasl11b, Chic2, Igfbp7, Ythdc1, Grsf1, Slc4a4, Fam47e, Ccng2, Bmp2k, Gm9484, ENSMUSG00000089491, Sec31a, Gpat3, ENSMUSG00000087611, Wdfy3, ENSMUSG00000106492, Aff1, Hsd17b13, Nudt9, Mir5619, Gm43545, Zfp951, Zfp326,
Pigg, Gm43081, Gtpbp6, Tpst2, 2900026A02Rik, Ficd, Coro1c, Ung, Hnf1a, Mlec, Rnf10, Prkab1, Taok3, Ptpn11, Hectd4, Trafd1, Gm42020, Aldh2, Gm42879, Acad12, Acad10, Brap, Atxn2, Pheta1, ENSMUSG00000104719,
Ccdc62, Gm37939, Vps37b, ENSMUSG00000106261, Mphosph9, Mtrfr, Rilpl2, Scarb1, Ubc, Gm10382, Slc15a4, Gm43474, Glt1d1, Vkorc1l1, Tpst1, Rabgef1, Rcc1l, B230377A18Rik, Gtf2i, Eif4h, Cldn3, Tbl2, Bcl7b, Tmem120a, Ywhag,
Plod3, Znhit1, ENSMUSG00000106237, Mospd3, ENSMUSG00000105408, ENSMUSG00000029720, Fbxo24, Lrch4, Irs3, Agfg2, Fam20c, Pdgfa, Get4, Mir339, Ints1, Mafk, Ttyh3, Wipi2, Rnf216, Zfp12, Kdelr2, Gm20635, Cyth3, Bri3, Rnf6,
Pan3, Ubl3, Uspl1, Mm2pr, Gm42642, Casd1, Mios, Glcci1, A430035B10Rik, Tmem106b, Met, Aass, Wasl, Calu, Nrf1, Ube2h, 1700095J07Rik, Akr1b7, Cald1, Ubn2, Luc7l2, Ndufb2, Gm16272, Mrps33, Agk,
Gstk1, Zyx, Epha1, Pdia4, Zfp282, Repin1, Gm44965, Zfp775, Cycs, 5430402O13Rik, Mir148a, Hibadh, Gm24355, Tax1bp1, Gm43966, Chn2, Znrf2, Nod1, ENSMUSG00000106152, Avl9, Pyurf, Herc3, Gng12, ENSMUSG00000053442, Gadd45a,
E230016M11Rik, Krcc1, Mir8112, Rmnd5a, Rnf103, Immt, Gm44771, 0610030E20Rik, Gm45051, Ggcx, Mat2a, Particl, ENSMUSG00000072999, ENSMUSG00000107440, Aup1, Htra2, Mogs, Dctn1, Mob1a, Bola3, Nagk, Paip2b, Exoc6b, Spr, Alms1,
Nat8b-ps, Tgfa, Timcc, Pcyox1, Gmcl1, Gm44036, Nfu1, Rab43, Cnbp, ENSMUSG00000107798, Rpn1, Aldh1l1, Nup210, Nr2c2, Prickle2, Lrig1, Arl8b, Thumpd3, Gm43868, Setd5, Gt(ROSA)26Sor, Ogg1, Gm15492, Rpusd3, Jagn1,
Irak2, Raf1, ENSMUSG00000107994, Zfand4, Gm44103, Marchf8, Gm44957, Cxcl12, Hnrnpf, Gm43863, Adipor2, Rad52, ENSMUSG00000097831, Bcl2l13, Pex5, ENSMUSG00000055818, Ptms, Mlf2, Zfp384, ENSMUSG00000107761, Nop2, Fkbp4, Gm10069, Etv6, Crebl2,
Cdkn1b, H2aj, ENSMUSG00000105415, Wbp11, BC049715, Pyroxd1, Etnk1, Itpr2, Fgfr1op2, Ints13, Stk38l, Tsen34, Mboat7, Tmem238, Isoc2a, Epn1, Zfp787, Gm45841, ENSMUSG00000098900, ENSMUSG00000110105, Napa, Gm29442, Opa3, Gm44698, Zfp180,
Phldb3, Erf, Cic, Itpkc, Psmd8, Zfp790, Zfp383, Zfp260, Kmt2b, Mir3569, Tmem147, Tmem147os, Fxyd1, Cebpg, ENSMUSG00000108333, Cebpa, Gm45091, 2610021A01Rik, Zfp141, Emc10, Garin5a, Kcnc3, ENSMUSG00000109491, Ptov1, ENSMUSG00000109198,
Ap2a1, Rras, Pih1d1, Aldh16a1, Dhdh, Nucb1, ENSMUSG00000109632, Lmtk3, Tsg101, Cyfip1, Nipa2, ENSMUSG00000087178, Gm27252, Klf13, Mtmr10, Gm45212, Selenos, Gm45081, Asb7, Lins1, Lrrc28, Gm44686, Zfp710, Sema4b, Fes,
Pde8a, Homer2, Tlnrd1, Zfand6, 2610206C17Rik, Hikeshi, Crebzf, Nars2, C230038L03Rik, Aqp11, Acer3, Tsku, Dgat2, Slco2b1, Rab6a, Mrpl48, Plekhb1, Stim1, Hpx, Dchs1, Swap70, Sbf2, Pik3c2a, ENSMUSG00000108461, Arl6ip1,
Smg1, 4930583K01Rik, Rexo5, Eri2, Uqcrc2, Gm45112, Polr3e, Slc68a2, Cdr2, ENSMUSG00000053081, Usp31, Rbbp6, ENSMUSG00000108452, Katnip, Gtf3c1, Sbk1, Nfatc2ip, Gm45141, Sgf29, 2510046G10Rik, Sult1a1, Bola2, Slx1b, Zfp771, Prr14,
Gm21974, Vkorc1, Fus, Mcmbp, Tacc2, Oat, Fam53b, Zranb1, Uros, Bccip, Bnip3, Urah, Sirt3, Psmd13, Taldo1, Gatd1, Tspan4, Ap2a2, Ppfia1, Gm16180, Pex11g, Zfp358, Camsap3, Map2k7, Gm49320,
Ccl25, Elavl1, Arglu1, Mir7654, Irs2, Naxd, Cars2, Ing1, F10, Cul4a, Pcid2, Grtp1, ENSMUSG00000099338, Cdc16, Mcph1, Agpat5, Gm10060, Slc25a15, 1810012K16Rik, Vdac3, Kat6a, Gpat4, ENSMUSG00000103925, Adam9, Tm2d2,
Nsd3, Plpp5, Ddhd2, Gm17484, Rnf170, Hook3, Gm45692, Rab11fip1, Mak16, Gm45301, Dlc1, Gm3433, Tusc3, B430010I23Rik, Pcm1, Gm45255, Acsl1, Ing2, ENSMUSG00000074357, Cdkn2aip, E030037K01Rik, Wwc2, Hmgb2, Clcn3, ENSMUSG00000045746,
Nek1, Tmem192, Gm45242, Nat2, Zfp868, Zfp869, Zfp963, Gatad2a, Uba52, Pgpep1, Jund, ENSMUSG00000080058, Pde4c, Mast3, Mir7240, Nr2f6, Abhd8, Mvb12a, Pgls, Zfp882, Large1, Nr3c2, Gab1, ENSMUSG00000109587, Ndufb7,
Prkaca, Misp3, Rad23a, ENSMUSG00000118643, Vps35, Orc6, 4921524J17Rik, 1700051O22Rik, Dnaja2, Itfg1, Phkb, Tent4b, Gm6658, ENSMUSG00000093005, Herpud1, Gm15890, Nlrc5, ENSMUSG00000097194, Cpne2, Psme3ip1, Rspry1, Pllp, Ciapin1, Coq9, Polr2c,
Katnb1, Gm31036, Usb1, Zfp319, ENSMUSG00000110661, Dync1li2, ENSMUSG00000110630, Pdp2, Ciao2b, Pard6a, Acd, Nutf2, ENSMUSG00000110586, Lcat, Ist1, Ap1g1, Glg1, Rfwd3, Zfp1, Gcsh, Osgin1, Necab2, Dnaaf1, Hsdl1, Cotl1,
Usp10, ENSMUSG00000092329, Zdhhc7, A130014A01Rik, Clmb, Zcchc14, Ca5a, Mvd, Rnf166, Ctu2, Chmp1a, Spata33, Spata2l, ENSMUSG00000097637, Vps9d1, Zfp276, Rhou, Fsaf1, Gnpat, Sipa1l2, Map3k21, Irf2bp2, Tomm20, Pard3, Itgb1,
Gm10722, Gm10720, Arhgap42, Panx1, Mrpl4, Raver1, ENSMUSG00000086016, ENSMUSG00000111497, Carm1, Ldlr, ENSMUSG00000097155, Rgl3, Zfp809, Dpy19l1, Gm47772, Zbtb44, ENSMUSG00000111673, Aplp2, Rpusd4, Sir2l1, Slc37a2, Gm48081, Esam, Hspa8, Mir100hg,
D630033O11Rik, Trim29, Nectin1, Usp2, Hyou1, ENSMUSG00000111088, Slc37a4, Cenatac, Ddx6, Ttc36, Apoa5, Zpr1, Gm5617, Rbm7, Nnmt, Zbtb16, Sdhd, Timm8b, Dlat, Idh3a, Hykk, Nrg4, Tmem266, Etfa, Rcn2,
Ppcdc, Cox5a, Edc3, Arih1, 2300009A05Rik, Gm16759, Rpl4, Zwilch, Map2k1, Hacd3, Slc51b, Mtfmt, Rbpms2, Rps27l, Lactb, Bnip2, Gm28731, Gtf2a2, Rnf111, Sltm, Aldh1a2, Onecut1, Atosa, Myo5a, Fbxo9,
Cilk1, Gsta4, Eef1a1, Cox7a2, Cdc50a, 4930429F24Rik, Irak1bp1, Phip, Gm28477, Tent5a, Ibtk, ENSMUSG00000103715, Rwdd2a, Pgm3, Me1, A330041J22Rik, Cyb5r4, Ctsh, Plscr1, Dipk2a, Trpc1, Tfdp2, Atp1b3, Pxylp1, Mrps22,
Armc8, Nck1, Msl2, Ppp2r3a, Amotl2, Trf, Cdv3, Glyctk, Wdr82, Alas1, Gm33564, Manf, ENSMUSG00000090207, Mapkapk3, Cish, Gm17040, Ifrd2, Gm16343, Sema3b, Dag1, Gm7628, Nbeal2, Lrrfip2, Mlh1, Epm2aip1,
Pdcd6ip, Cmtm8, Gpd1l, Stt3b, Azi2, Golga4, Acaa1b, Xylb, Csrnp1, ENSMUSG00000111639, Higd1a, ENSMUSG00000111079, Abhd5, Cdcp1, Gm14636, Aifm1, Gpc4, Gk, Zfx, Dlg3, Phka1, Cldn34c1, Rtl9, Usp51, Tceanc,
Hccs, Gm15246, Asmt, Mrpl15, ENSMUSG00000097797, Bag2, Hs6st1, Kansl3, Tmem131, Map4k4, Tgfbrap1, AI597479, Nck2, Tpp2, Slc40a1, Hspd1, Hspe1, Mob4, Plcl1, Satb2, Gm20257, Cflar, Fam117b, Pard3b, Klf7,
Ccnyl1, 2810408I11Rik, Fn1, Apol7d, Arpc2, Aamp, Pnkd, Cyp27a1, Chpf, Tmem198, Mrpl44, Mff, ENSMUSG00000097564, Cab39, Ptma, Agap1, Scly, Stk25, Gm28536, Macir, Gm53038, Gin1, Ppip5k2, Ubxn4, Pfkfb2
